# shb

Organism: Homo sapiens
Source: Harmonizome dataset GeneRIF Biological Term Annotations
Set type: biological term
Association: gene-biological term associations from literature-supported statements describing functions of genes
Measurement: association by literature curation

Src homology 2 domain containing adaptor protein B.  (NCBI Entrez Gene Database, 6461)

Genes (8):
IL2RB, IL2RG, KDR, LCP2, RCOR3, SHB, STAT3, VAV1
